Organism: Bos taurus
Source: Gene Ontology annotations
Aspect: biological process
Evidence codes: IBA biological aspect of ancestor; IEA electronic annotation; ISS sequence or structural similarity

Genes annotated directly (6):
- DMTN (dematin actin binding protein): involved in, ISS
- BAIAP2 (BAR/IMD domain containing adaptor protein 2): involved in, ISS; IBA
- PLS3 (plastin 3): involved in, IEA; IBA
- AIF1 (allograft inflammatory factor 1): involved in, ISS; IBA
- EZR (ezrin): involved in, ISS
- PLS1 (plastin 1): involved in, IEA; IBA

Genes annotated directly: involved in, IEA (10):
ADD2, CORO1B, EPS8, FSCN1, ILK, LCP1, LIMA1, MARCKS, RHOD, SWAP70

Genes annotated directly: involved in, IBA (5):
BAIAP2L1, BAIAP2L2, ESPNL, FSCN2, LIMD2

Further genes annotated to more specific terms (17):
- CUL3 (cullin 3)
- DNM2 (dynamin 2)
- ESPN (espin)
- FAM171A1 (family with sequence similarity 171 member A1)
- FHDC1 (FH2 domain containing 1)
- FMN1 (formin 1)
- ITGB5 (integrin subunit beta 5)
- KCTD13 (potassium channel tetramerization domain containing 13)
- LOC614741 (formin-2)
- LUZP1 (leucine zipper protein 1)
- RHOA (ras homolog family member A)
- SPIRE1 (spire type actin nucleation factor 1)
- SPIRE2 (spire type actin nucleation factor 2)
- SRC (SRC proto-oncogene, non-receptor tyrosine kinase)
- TNFAIP1 (TNF alpha induced protein 1)
- WASL (WASP like actin nucleation promoting factor)
- ZYX (zyxin)

GO term: actin filament bundle assembly
The assembly of actin filament bundles; actin filaments are on the same axis but may be oriented with the same or opposite polarities and may be packed with different levels of tightness.
Identifier: GO:0051017
Parent terms: is a cellular component assembly; is a actin filament bundle organization
Child terms with annotated genes: contractile actin filament bundle assembly (11); parallel actin filament bundle assembly (6)
